H3K4me3 lung mm9
Mus musculus, Enrichr library ENCODE Histone Modifications 2015

Set type: genes marked by a histone modification in a cell type, from ChIP-seq
Resource: http://genome.ucsc.edu/ENCODE/downloads.html

Genes (1999):
0610039K10Rik, 1110004F10Rik, 1110038B12Rik, 1110038F14Rik, 1500009L16Rik, 1700028I16Rik, 1700065D16Rik, 1700101I11Rik, 1700120C14Rik, 1810021B22Rik, 1810030O07Rik, 1810044D09Rik, 2010204K13Rik, 2210016L21Rik, 2310034G01Rik, 2500004C02Rik, 2610035D17Rik, 2610035F20Rik, 2610306M01Rik, 2610528J11Rik, 2810405F15Rik, 2810429I04Rik, 2900005J15Rik, 2900097C17RIK, 3110001I22RIK,
3110040N11Rik, 4732416N19Rik, 4831440E17Rik, 4921524J17Rik, 4921536K21Rik, 4930509E16Rik, 4930528A17Rik, 4930539J05Rik, 4931408D14Rik, 4931440J10Rik, 4933404O12Rik, 4933408J17Rik, 5430405H02Rik, 5430440P10Rik, 5530601H04Rik, 5730405O15Rik, 5730522E02Rik, 6430571L13Rik, 9230116N13Rik, 9330175M20Rik, 9430083A17Rik, 9530080O11Rik, 9530082P21Rik, A330041J22Rik, A630001G21Rik,
A630089N07Rik, A730008H23Rik, A930001C03Rik, A930018P22Rik, AA388235, Aars1, Aatf, Abca6, Abca8b, Abcb6, Abcc9, Abi3bp, Abraxas1, Abt1, Acaa1b, Acad11, Acadm, Acap3, Aco1, Acot1, Acot2, Acot4, Acox1, Acp3, Acss1,
Acss3, Actr1b, Actr3b, Acvr2b, Acyp2, Adam12, Adam22, Adam3, Adamts15, Adamts17, Adamts5, Adamtsl1, Adamtsl4, Adap2, Adcy4, Adcy9, Adgrg2, Adh1, Adi1, Afg3l2, Agbl3, Agbl4, Agfg2, Ago1, Agpat2,
Ahr, AI317395, AI467606, Aif1l, Aifm3, Aimp1, Ajuba, Akap12, Akap5, Akap8, Akap8l, Akr1c14, Akr1e1, Aldh16a1, Aldh1a1, Aldh1a3, Aldh1a7, Aldh1l1, Aldh3a2, Aldh3b1, Aldh5a1, Aldh6a1, Aldh9a1, Alg14, Alkbh2,
Alox12, Als2, Amer1, Ammecr1, Ankef1, Ankrd39, Ankrd54, Antkmt, Antxr1, Antxr2, Ap1g2, Ap5b1, Apaf1, Apbb3, Apeh, Hap1, Apmap, Aprt, Aptx, Areg, Arf2, Arf3, Por, Arhgap11a, Arhgap28,
Arhgap33, Arhgap35, Arhgdia, Arhgdig, Arhgef18, Arhgef19, Arhgef3, Arhgef38, Arih1, Arl10, Arl6, Arl6ip4, Armc10, Armc6, Armcx4, Armcx6, Armh3, Armh4, Arpin, Artn, Ascc2, Ascl4, Asns, Atad1, Atad3a,
Atf6, Atf7, Atf7ip, Atg2b, Atg4c, Atox1, Atp11c, Atp13a1, Atp1b2, Atp2c1, Atp5mj, Atp6v1a, Atp6v1e1, Atp6v1h, Atxn10, AU041133, AW209491, AY074887, B230119M05Rik, B3glct, B3gnt3, B4galnt3, B4galt2, B4galt7, Baiap2l1,
Bambi-ps1, Batf, Batf2, Baz2b, Bbs12, Bbs2, Bbs4, Bbs5, BC003331, BC005764, BC021891, BC028528, BC029722, BC030307, BC030867, BC031361, BC048403, BC051628, BC053749, Bche, Bckdha, Bcl10, Bcl11a, Bcl2a1b, Bco2,
Bcor, Bdp1, Bhlhb9, Bicdl2, Bloc1s1, Bloc1s5, Bltp3a, Bmp2, Bmyc, Bnc2, Bpgm, Brca2, Brd2, Brinp2, Brme1, Bscl2, Bsdc1, Bsn, Bspry, Bst2, Bub3, Bvht, C030037D09Rik, C1qtnf12, C1qtnf2,
C1qtnf7, C2cd4c, C2cd5, C330013E15Rik, Ca12, Ca13, Ca5b, Cabcoco1, Cacna1g, Cacnb2, Calcrl, Calhm5, Camta2, Cand2, Capn5, Capns1, Capsl, Capza2, Card11, Carinh, Carmil1, Casp3, Casp4, Cass4, Cav2,
Cbx5, Ccdc112, Ccdc117, Ccdc126, Ccdc13, Ccdc138, Ccdc160, Ccdc177, Ccdc40, Ccdc68, Ccdc86, Ccdc88a, Ccdc97, Cchcr1, Ccn5, Ccnh, Ccnyl1, Ccp110, Ccs, Cd1d1, Cd46, Cd72, Cd79b, Cd86, Cda,
Cdc25a, Cdc37, Cdc6, Cdh22, Cdh3, Cdk1, Cdk18, Cdk5rap3, Cdkal1, Cdyl2, Cebpzos, Cenpk, Cenpn, Cenpt, Cenpw, Cep112, Cep162, Cep20, Cep41, Cep70, Cep97, Cetn2, Cetn3, Cfap157, Cfap263,
Cfap299, Cfap300, Cfap36, Cfap43, Cfap45, Cfap47, Cfap69, Cfap96, Cfdp1, Cftr, Cgas, Cggbp1, Chac1, Chac2, Chchd2l2, Chchd3, Chlsn, Chmp4c, Chrdl1, Chrm2, Chst1, Chst10, Churc1, Cib2, Cidea,
Cimip5, Cirbp, Clcn6, Cldn34c1, Clic1, Clip3, Clmb, Clpx, Clstn2, Cmtm3, Cmtr2, Cnnm2, Cnot9, Cnr1, Cnst, Cog7, Col12a1, Col27a1, Col5a3, Colec12, Commd2, Commd3, Comtd1, Copb2, Copg1,
Copg2, Cops2, Coq7, Coro7, Cox11, Cox16, Cox4i2, Cox6a2, Coxfa4, Cpeb2, Cpeb3, Cpne3, Cpox, Cpped1, Crat, Crcp, Crlf1, Crlf2, Crnde, Crtc1, Cryl1, Cs, Cse1l, Csf2rb2, Csf3r,
Csnk2a2, Cspg4, Cstf2, Cstpp1, Ctc1, Cth, Ctu1, Cuedc2, Cuta, Cwc22, Cwf19l2, Cxcl1, Cxcl10, Cxcl14, Cxcl15, Cxcr4, Cxxc5, Cyb561d1, Cyb5d2, Cyp20a1, Cyp27a1, Cyp4b1, Cyp4f13, Cyp4f16, Cyp51,
Cysltr2, Cytip, D130017N08Rik, D17H6S53E, D430020J02Rik, D630003M21Rik, Dars2, Daw1, Dbn1, Dbndd2, Dcaf1, Dcbld2, Dclk1, Dclre1b, Dcps, Dctn1, Ddb1, Ddit4, Ddt, Ddx19a, Ddx46, Ddx50, Dedd, Degs1, Dennd11,
Dennd4a, Depdc5, Depdc7, Depp1, Deptor, Dera, Derl1, Derl3, Det1, Dgat2, Dglucy, Dhdds, Dhfr, Dhodh, Dhrs11, Dhtkd1, Dhx30, Dhx38, Dhx9, Diaph3, Dipk1b, Dipk2b, Dlat, Dll1, Dmac2,
Dmap1, Dmtn, Dnaaf4, Dnai3, Dnaja2, Dnajb6, Dnajc10, Dnajc12, Dnajc15, Dnajc16, Dnajc2, Doc2a, Dock2, Dok2, Dph6, Dpp7, Dpt, Dpyd, Drp2, Drc2, Drg2, Dscc1, Dsel, Dtd2, Dtx1,
Dtx3l, Dusp10, Dusp16, Dusp2, Dusp22, Dusp26, Dvl2, Dydc1, Dym, Dync1li1, Dync1li2, E2f6, E2f7, E2f8, Eaf2, Ebag9, Ebna1bp2, Ech1, Eci3, Eda, Edc3, Edc4, Edem3, Eed, Eef1akmt2,
Efcab12, Efemp2, Efhb, Efhc2, Efhd1, Efl1, Efna4, Ehf, Eid2, Eif2ak3, Eif2b1, Eif2s3x, Eif2s3y, Eif3c, Eif3k, Eif3l, Eif3m, Eif4e3, Eif4h, Eif5a, Elapor2, Ell3, Eloc, Elovl2, Emc9,
Emilin1, Eml3, Endod1, Endog, Enkd1, Eno1b, Enox2, Enpp5, Entrep3, Eny2, Epb41l4a, Epg5, Epha3, Ephb1, Ephx3, Ephx4, Eps8l2, Erap1, Erbb4, Ercc3, Ercc5, Erfe, Ergic2, Eri3, Erlec1,
Ern1, Esco1, Espl1, Espn, Esr1, Esr2, Ethe1, Etnk2, Etv1, Evc, Exoc2, Exoc4, Extl1, Faap24, Fabp12, Fadd, Fads2, Fads6, Fam110c, Fam110d, Fam131c, Fam13a, Fam151b, Fam161b, Fam168a,
Fam171b, Fam227a, Fam228b, Fam3a, Fam53b, Fam89a, Fancf, Far1, Fasn, Fbxl15, Fbxl21, Fbxl3, Fbxo44, Fbxw10, Fcgr2b, Fchsd1, Fcrla, Ferry3, Fgd1, Fhit, Fhl4, Fig4, Filip1, Firre, Fkbp3,
Fkbp7, Fkbpl, Flad1, Flrt2, Flrt3, Flt3l, Flywch2, Fmnl1, Fmr1os, Fn1, Fndc3c1, Fndc4, Fosl1, Foxd1, Foxred2, Frem2, Frmd5, Frmd8, Fsd1l, Fstl3, Fstl4, FUT10, Fut8, Fv1, Fxyd1,
Fzd2, Fzd9, G530011O06Rik, G6pdx, Gabpa, Gabpb2, Gabre, Galc, Galnt11, Galnt15, Ganc, Gapdh, Gatm, Gbf1, Gbp2, Gbp5, Gbp9, Gca, Gcc2, Gch1, Gcsh, Gdap2, Rgs16, Gemin6, Gemin7,
Gemin8, Gfm1, Gfod2, Gfus, Ggcx, Ggnbp1, Gimap3, Gins3, Gk5, Glb1, Glb1l2, Glcci1, Glmn, Gm10421, Gm10549, Gm10778, Gm11627, Gm12522, Gm13031, Gm14169, Gm14325, Gm16845, Gm16894, Gm20257, Gm2897,
Gm3604, Gm5124, Gm6034, Gm6644, Gm6938, Gm973, Gm9895, Gmds, Gnal, Gnaz, Gne, Gng11, Gnptab, Golga1, Golim4, Golph3, Gosr1, Gpalpp1, Gpatch4, Gpc4, Gpd1, Gphr, Gpr108, Gpr155, Gpr156,
Gpr160, Gpr162, Gpr18, Gpr37, Gprasp3, Gprc5a, Gpsm2, Gpt2, Grb14, Grin3a, Gsdmd, Gsta4, Gstcd, Gstm2, Gsto2, Gstp1, Gstz1, Gtf2a1, Gtf2f2, Gtf2h2, Gtf2h4, Gtf3c3, Gtf3c6, Gtpbp4, Gucy1a2,
Gxylt2, H1f1, H1f3, H2-Aa, H2-DMb1, H2-K1, H2-M3, H2-Oa, H2-Q4, H2-T11-ps, H2-T24, H2ac12, H2ac13, H2ac18, H2ac21, H2ac4, H2ac6, H2bc14, H2bc15, H2bc22, H2bc7, H2bc8, H2bc9, H3c11, H3c4,
H3c6, H3c8, H4c1, H4c12, H4c14, H4c2, H4c6, Haao, Hadh, Haghl, Haspin, Haus2, Haus3, Haus6, Hcfc1r1, Hcn3, Hdac11, Hdac8, Hdhd3, Hebp2, Hdc, Hemk1, Hey1, Hfm1, Hint3,
Hk2, Hlx, Hnrnpk, Hoxa3, Hoxa6, Hps5, Hs3st3b1, Hsd17b7, Hsh2d, Hspa12b, Hspa8, Hspg2, Htra1, Hus1, Hyal2, Ice2, Idh1, Idh2, Idh3a, Ifi27l2a, Ifi44, Ifit1bl2, Ift22, Ift43, Ift56,
Ift57, Iftap, Igsf10, Igsf5, Iigp1c, Ikzf3, Il12rb2, Il1r1, Il4i1b, Ildr1, Ilf2, Inafm1, Inava, Ino80b, Ino80c, Ino80dos, Inpp1, Inpp5b, Inpp5f, Insyn1, Ints1, Ipo11, Ipo7, Ipo8, Iqcb1,
Irak4, Irf4, Isg20, Ism1, Itfg1, Itga7, Itga9, Itgb4, Itgb5, Itm2a, Itpk1, Jazf1, Jmjd1c, Jpt1, Jpt2, Kank1, Kank4, Kansl2, Kantr, Kat14, Katnal2, Kbtbd12, Kbtbd13, Kbtbd4, Kbtbd6,
Kbtbd7, Kcnb1, Kcng3, Kcnj13, Kcnj8, Kcnk5, Kcnq5, Kcp, Kdm5b, Khsrp, Kif13b, Kif22, Kif5a, Kif6, Kiss1r, Sco1, Klf8, Klhdc8a, Klhl36, Klhl4, Klhl6, Klrg2, Kptn, Krcc1, Ksr2,
Kyat3, L3mbtl1, Lactb2, Lama1, Lama3, Lamb2, Lamc3, Lamtor2, Laptm5, Lars2, Ldaf1, Ldb2, Ldhd, Lemd2, Leng8, Letm1, Letm2, Lgalsl, Lhx1os, Lims2, Lin37, Lin7b, Lipa, Lipg, Liph,
Lipt2, Tbx1, Lmo7, Lmtk2, Loxl2, Loxl4, Lpcat1, Lpxn, Lratd1, Lrch2, Lrfn1, Lrfn3, Lrfn4, Lrig1, Lrpap1, Lrpprc, Lrrc14, Lrrc23, Lrrc49, Lrrc51, Lrrc57, Lrrc63, Lrrc75b, Lrriq1, Lrrn3,
Lrtm2, Lsg1, Lss, LTO1, Ltv1, Ly75, Lynx1, Mad2l1, Madd, Maea, Mageh1, Magi2, Magoh, Mak16, Malt1, Man2c1, Manea, Mansc1, Maob, Map2k3os, Map3k15, Map4k2, Map6d1, Map7d3, Mapk1ip1l,
Ebf3, Marchf10, Mark1, Marveld2, Matcap2, Matk, Max, Mblac1, Mbnl3, Mbtps1, Mc5r, Mcm3, Mcm6, Mcmbp, Mctp1, Mctp2, Mcts1, Mcts2, Mdga2, Mdm4, Me3, Med12l, Med17, Med25, Med4,
Megf10, Megf11, Megf8, Megf9, Mei4, Metap1, Metrn, Mettl13, Mettl15, Mettl18, Mettl6, Mettl9, Mfap1a, Mfap1b, Mfap5, Mfn2, Mfsd2b, Mia2, Mib1, Mien1, Mier2, Miga1, Minpp1, Mir100hg, Mir1901,
Mir199b, Mir207, Mir3091, Mir5122, Mir5135, Mir707, Mir713, Mir9-2, Mir99ahg, Mirlet7i, Mirt1, Mis18bp1, Mkrn1, Mks1, Mlh3, Mllt11, Mlst8, Mmadhc, Mmgt1, Mmp11, Mmp28, Mob3a, Mospd2, Mpi, Mpzl3,
Mre11a, Mrgprf, Mrm1, Mrpl16, Mrpl19, Mrpl3, Mrpl33, Mrpl42, Mrpl48, Mrpl49, Mrps17, Mrps5, Mrps7, Mrtfb, Msh2, Msl3l2, Msmo1, Mst1r, Mtfp1, Mtfr2, Mthfsl, Mtif3, Mtmr4, Mtmr7, Mtnap1,
Mtrex, Mtrf1, Mturn, Mtx3, Mvp, Myadml2, Mycbpap, Myl6, Myl9, Myo5a, Myo5b, N4bp2l1, Naa16, Naaa, Naga, Nap1l3, Nap1l4, Napa, Napb, Napg, Nat8f4, Naxe, Ncf2, Nck1, Nckap5,
Nckap5l, Ncs1, Ndc1, Drg1, Ndst2, Ndst4, Ndufa10, Ndufaf1, Ndufb6, Ndufs4, Ndufv2, Neil3, Nek1, Nek3, Nek5, Nek8, Nemf, Nemp2, Neurl1a, Neurl1b, Neurl3, Nfatc2, Nfkb1, Nfkbie, Nfxl1,
Ngrn, Nhej1, Nhlrc1, Nhlrc3, Nhs, Nhsl1, Nipal2, Nipal4, Nipsnap1, Nit1, Nit2, Nkapl, Nkiras2, Nmb, Nme4, Nme5, Nme6, Nmnat1, Nmnat2, Nmral1, Nmt1, Nmt2, Nnmt, Noazfp, Noc4l,
Noct, Nol10, Nol3, Nop10, Nop58, Nox4, Npl, Npr2, Nptxr, Nqo1, Nr1h3, Tec, Nrdc, Nrde2, Nrk, Nrros, Nrtn, Nsfl1c, Nsun3, Nsun6, Nt5c, Ntaq1, Ntn4, Ntng1, Nudcd1,
Nudcd3, Nudt13, Nudt14, Nudt5, Nup58, Nup62, Nup62cl, Nupr1, Lnpk, Nusap1, Nvl, Nxpe3, Oaf, Oas1b, Oas2, Ogdhl, Ogfod3, Olfml2b, Onecut3, Oplah, Nrp, Or5m3b, Orc6, Osbpl3, Osgin1, Otud5,
Otulin, Otx1, Ovol2, P2ry1, P2ry14, P2ry2, P3h2, Pa2g4, Pabpc4, Pacc1, Pacrgl, Paf1, Paip1, Pak2, Pak6, Pank4, Paqr5, Paqr6, Paqr9, Parm1, Parp1, Parp10, Parp11, Parp2, Parp8,
Pawr, Pax3, Pax9, Paxbp1, Pbld2, Pcbd1, Pcdh10, Pcdhga10, Pcdhga2, Pcdhga4, Pcdhga5, Pcdhga7, Pcdhgb2, Pcdhgb4, Pcdhgb5, Pcdhgb7, Pcdhgb8, Pced1a, Pcgf1, Pcgf6, Pcmt1, Pcmtd2, Pcyt2, Pdcl3, Pde1b,
Pde7b, Pde8b, Pdgfrb, Pdha1, Pdik1l, Pdk4, Pdlim3, Pdzd11, Pear1, Peg13, Pelo, Pepd, Pex11a, Pex14, Pfkp, Pfn4, Pglyrp1, Pgpep1l, Phactr2, Phactr4, Phax, Pheta2, Phf11b, Phf13, Phf7,
Phka2, Phpt1, Phtf1, Pi15, Pi4kb, Pif1, Pigc, Pigo, Pigp, Pih1d1, Pik3ap1, Pik3c3, Pik3r4, Pisd-ps2, Pkd1l3, Pkd2l2, Pla2g15, Pla2g2c, Pla2g7, Plaur, Plbd1, Plcg2, Pld6, Plek2, Plekhg6,
Plekhm1, Plet1, Plgrkt, Plin3, Plpp7, Plscr3, Ccn3, Pmf1, Pms1, Pnma8b, Pnp2, Pnrc2, Pofut4, Poglut1, Poglut2, Pola1, Rpa2, Polr2e, Polr2f, Polr2i, Polr3b, Pon3, Pop5, Pop7, Popdc2,
Pot1a, Ppcs, Ppdpf, Ppic, Ppif, Ppm1e, Ppp1r1b, Ppp1r37, Ppp1r3c, Ppp1r8, Ppp2r5e, Pramel12, Prc1, Prcc, Prdm16, Prelid2, Prelid3b, Prim1, Prima1, Prkcsh, Prkra, Prmt7, Prob1, Proc, Procr,
Prokr1, Prorp, Prorsd1, Prpf18, Prpf3, Prpf40a, Prr13, Prr14, Prr15, Prrg3, Prrt4, Cap1, Prtg, Prxl2a, Prxl2b, Psma4, Psma5, Psmb7, Psmd4, Psmd6, Psmg3, Ptdss2, Tep1, Ptgdr2, Ptgfr,
Ptgs2, Ptpn21, Ptprcap, Lars1, Ptprz1, Pts, Pxmp2, Pxmp4, Pycr1, Pygb, Pyroxd1, Qrsl1, RAB1, Rab11a, Rab19, Rab1b, Rab20, Rab26os, Rab33a, Rab39b, Rab3d, Rab42, Rab5b, Rab5c, Rab6b,
Rabggta, Rad23a, Rad51d, Ramp3, Rap1gap, Rap2c, Rarg, Rasa2, Rasgrf2, Rasl10a, Rasl11b, Rassf6, Rbak, Rbakdn, Rbck1, Rbm11, Rbm12b1, Rbm12b2, Rbm15b, Rbm17, Rbm43, Rbm46, Rbsn, Rdh11, Rdh12,
Rdh13, Rexo4, Rfc3, Rhpn1, Ric3, Rigi, Rilpl2, Rimklb, Rint1, Riok3, Ripk4, Rnaseh2a, Rnaseh2b, Rnf111, Rnf113a1, Rnf13, Rnf141, Rnf181, Rnf182, Rnf217, Rnf225, Rnf5, Ror2, Rora, Rp9, Rpe,
Rpl22, Rpl4, Rpn2, Rps20, Rps27, Rps27rt, Rps6ka5, Rps6kb2, Rps6kl1, Rpusd3, Rras2, Rrp12, Rrp36, Rsad2, Rsl1, Rsph4a, Rsph9, Rsu1, Rtkn2, Rtl8a, Rtl8b, Runx1t1, Rwdd3, S100a1, S1pr5,
Saal1, Sack1d, Sacm1l, Samd12, Samd14, Sap30, Sbds, Sbno1, Scaf8, Scamp5, Scand1, Scel, Scnn1g, Scrn2, Scyl2, Sdc2, Sec11a, Sec13, Sec14l2, Sec14l5, Sema4g, Sema6d, Senp1, Sephs2, Sepsecs,
Septin6, Serpinb6b, Serpinb8, Serpine2, Setd7, Setdb1, Sf3a3, Sfrp4, Sgk1, Sgms1os1, Sgta, Sh2b3, Sh3bgr, Sh3glb2, Shcbp1, Shcbp1l, Shisa5, Shisa9, Shisal2b, Shoc2, Shq1, Shroom3, Siah2, Sigirr, Sigmar1,
Sirt3, Six1, Skic8, Slbp, Slc14a1, Slc15a1, Slc16a14, Slc16a6, Slc17a9, Rfc1, Slc19a3, Slc1a1, Slc22a5, Slc25a14, Slc25a17, Slc25a27, Slc25a53, Slc26a11, Slc29a3, Slc2a10, Slc2a4, Slc2a8, Slc33a2, Slc35b2, Slc35e2,
Slc35f2, Sat2, Slc38a7, Slc39a4, Slc39a6, Slc41a1, Slc41a2, Slc4a4, Slc52a2, Slc52a3, Slc60a2-ps2, Slc67a2, Slc6a20a, Slc75a1, Slc7a4, Slc7a8, Slc9a1, Slc9b2, Slc9d1, Slfn2, Slfn3, Slfn8, Slfn9, Slfnlnc, Smap2,
Smarcad1, Smg7, Smim10l2a, Smim13, Smim26, Smim7, Smim8, Smkr1-ps, Smpd2, Smtnl2, Smug1, Snai1, Snap47, Snapc2, Snapin, Snhg10, Snhg12, Snhg17, Snhg4, Snip1, Snora78, Snord104, Snord49b, Snord58b, Snph,
Snrnp200, Snrnp27, Snrnp35, Snrnp70, Snrpb2, Snrpg, Snx17, Snx19, Snx27, Snx32, Snx4, Sobp, Sorcs2, Sox5, Sp100, Spag1, Spag6, Spag8, Spata17, Spata2l, Spata7, Spats1, Spc24, Spdya, Specc1,
Spef1, Spef1l, Spef2, Sppl2a, Spryd4, Sptlc1, Srd5a1, Srek1ip1, Srgap3, Srgn, Srms, Srprb, Srxn1, Ssh1, Ssh2, Ssh3, Ssr2, Ssr3, St3gal3, St3gal6, St6galnac3, St7, Stambpl1, Stamos, Stap1,
Stard4, Stard5, Stard6, Stat2, Steap4, Steep1, Stk26, Stk32a, Stk35os1, Stk39, Stk4, Stoml2, Stox1, Stpg2, Strn, Sugp1, Sugp2, Sult1a1, Sult5a1, Sumf1, Surf1, Surf2, Surf6, Susd1, Sv2a,
Syce2, Synj1, Synpo2, Syt12, Syt2, Sytl4, Tacc2, Taf9, Tafa1, Tap1, Tars1, Tbc1d13, Tbc1d9, Tbcb, Tbce, Tbl3, Tcaf2, Tcea3, Tceal5, Tcf15, Tctn3, Tdrkh, Tead4, Tefm, Polk,
Terc, Tert, Tex26, Tex30, Tex9, Tfam, Tfb1m, Tfcp2, Tfpt, Tgfbrap1, Tgm2, Tgoln1, Thoc2, Thoc5, Thoc6, Thtpa, Thumpd1, Tial1, Ticam1, Tigar, Tigd3, Timm22, Timm29, Timm9, Tjp1,
Tlcd4, Tll1, Tlr4, Tma16, Tmbim4, Tmc7, Tmed10, Tmem11, Tmem116, Tmem117, Tmem126b, Tmem129, Tmem14a, Tmem151a, Tmem158, Tmem170b, Tmem200a, Tmem204, Tmem209, Tmem214, Tmem221, Tmem41b, Tmem43, Tmem50a, Tmem50b,
Tmem53, Tmem62, Tmem74, Tmem79, Tmub1, Tnfaip6, Tnfrsf11b, Tnfrsf12a, Tnfrsf14, Tnfrsf18, Tnfrsf21, Tnfrsf22, Tnfrsf23, Tnfsf15, Tnfsf9, Tnk2, Tnrc6b, Toe1, Tom1l1, Tomm34, Tomm40, Tomm6, Top2a, Top2b, Tor1b,
Tpcn1, Tpd52l2, Tpm2, Tprkb, Trappc3, Trdmt1, Trf, Triap1, Trim11, Trim27, Trim28, Trim36, Trim9, Trio, Trmt10a, Trmt2b, Trmt5, Trp53bp1, Trpm6, Trps1, Tsn, Tspan31, Tspyl2, Tspyl5, Ttc1,
Ttc21b, Ttc22, Ttc39b, Ttc39c, Ttf1, Ttf2, Ttll1, Ttll3, Ttll9, Tuba1a, Tuba1c, Tuba8, Tubb2a, Tubb6, Twf1, Txndc12, Txnrd2, Uaca, Uba2, Uba6, Ube2e1, Ube3d, Ubxn4, Ubxn8, Uckl1,
Umps, Upk1b, Uqcc1, Uqcrfs1, Usp10, Usp27x, Usp28, Usp31, Usp39, Usp53, Usp7, Ust, Utp11, Utp15, Uxs1, Uxt, Vac14, Vamp3, Vangl2, Vasp, Vat1, Vcpip1, Vdr, Vegfb, Vezt,
Vma22, Vps13a, Vps18, Vps25, Vps36, Vps37c, Vps39, Vps51, Vps53, Vrk3, Vta1, Wbp2, Wdfy3, Wdr31, Wdr46, Wdr62, Wdr70, Wdr91, Wdtc1, Wfdc1, Whamm, Wnk1, Wnt11, Xbp1, Xpa,
Xpo1, Xpo5, Xrcc2, Rad51, Ydjc, Yipf6, Yju2, Yju2b, Ythdc1, Ythdc2, Ywhaq, Zbtb16, Zbtb21, Zbtb40, Zbtb42, Zbtb43, Zc3h11a, Zc3h13, Zc3h15, Zc3h3, Zc3h8, Zc3hav1, Zcchc24, Zfand1, Zfp1008, Zfp108,
Zfp109, Zfp11, Zfp111, Zfp114, Zfp13, Zfp133-ps, Zfp169, Zfp229, Zfp239, Zfp248, Pex1, Zfp286, Zfp322a, Zfp334, Zfp335, Zfp354b, Zfp354c, Zfp383, Zfp385a, Zfp385b, Zfp389, Zfp410, Zfp426, Zfp429, Zfp444,
Zfp446, Zfp454, Zfp456, Zfp457, Zfp458, Zfp459, Zfp473, Zfp526, Zfp553, Zfp563, Zfp568, Zfp575, Zfp579, Zfp593, Zfp599, Zfp61, Zfp619, Zfp65, Zfp661, Zfp677, Zfp688, Zfp689, Zfp712, Zfp729a, Zfp738,
Zfp760, Zfp764l1, Zfp770, Zfp780b, Zfp786, Zfp808, Zfp82, Zfp820, Zfp85, Zfp850, Zfp867, Zfp869, Zfp872, Zfp873, Zfp9, Zfp93, Zfp933, Zfp935, Zfp938, Zfp939, Zfp940, Zfp943, Zfp948, Zfp953, Zfp958,
Zfp961, Zfp963, Zfp964, Zfp976, Zfp994, Zfpl1, Zfr2, Zfyve1, Zkscan16, Zkscan5, Zkscan6, Zmat4, Zmynd15, Znhit3, Znrd2, Zpbp, Zranb2, Zscan26, Zswim5, Zswim9, Zyg11a
